intestinal inflammation
Mus musculus, Mouse Genome Informatics, Mammalian Phenotype annotations of single-gene genotypes

local accumulation of fluid, plasma proteins, and leukocytes in the intestine

Identifier: MP:0001858
Synonyms: inflammation of intestine
Parent terms: is a increased inflammatory response; is a abnormal intestine physiology
Child terms with annotated genes: large intestinal inflammation (174); small intestinal inflammation (19)

Genes whose perturbation gives this phenotype (26):
- Abcc4 (ATP-binding cassette, sub-family C member 4): Abcc4<tm1Kruh>/Abcc4<tm1Kruh> PMID:17210706
- Ace2 (angiotensin converting enzyme 2): Ace2<em1Cya>/Y PMID:33097186
- Adamdec1 (ADAM-like, decysin 1): Adamdec1<tm1Dgen>/Adamdec1<tm1Dgen> PMID:27226416
- Enpp3 (ectonucleotide pyrophosphatase/phosphodiesterase 3): Enpp3<tm1Ktak>/Enpp3<tm1Ktak> PMID:25692702
- Gimap5 (GTPase, IMAP family member 5): Gimap5<m1Btlr>/Gimap5<m1Btlr> PMID:20190135
- Hoxa11os (homeobox A11, opposite strand): Hoxa11os<em1Kaf>/Hoxa11os<em1Kaf> PMID:37494932
- Il10 (interleukin 10): Il10<tm1Cgn>/Il10<tm1Cgn> PMID:16476050; Il10<tm1.1Roer>/Il10<tm1.1Roer> PMID:15534372; Il10<tm1Cgn>/Il10<tm1Cgn> PMID:17003481; 1 more
- Il25 (interleukin 25): Il25<tm1Dart>/Il25<tm1Dart> PMID:16606667
- Inpp5d (inositol polyphosphate-5-phosphatase D): Inpp5d<tm1Rkh>/Inpp5d<tm1Rkh> PMID:21640975
- Lig4 (ligase IV, DNA, ATP-dependent): Lig4<tm2.1Fwa>/Lig4<tm2.1Fwa> PMID:20133615
- Lpo (lactoperoxidase): Lpo<em1Zlu>/Lpo<em1Zlu> PMID:34127712
- Mir155 (microRNA 155): Mir155<tm1Brd>/Mir155<tm1Brd> PMID:17463290
- Pik3cd (phosphatidylinositol-4,5-bisphosphate 3-kinase catalytic subunit delta): Pik3cd<tm1.1Bvan>/Pik3cd<tm1.1Bvan> PMID:12130661
- Pip4k2c (phosphatidylinositol-5-phosphate 4-kinase, type II, gamma): Pip4k2c<tm1b(KOMP)Wtsi>/Pip4k2c<tm1b(KOMP)Wtsi> PMID:27313209
- Rc3h1 (RING CCCH (C3H) domains 1): Rc3h1<Gt(CC0753)Wtsi>/Rc3h1<Gt(CC0753)Wtsi> PMID:23451046
- Relb (Relb proto-oncogene, NFKB subunit): Relb<tm1Brv>/Relb<tm1Brv> PMID:7834753
- Runx3 (runt related transcription factor 3): Runx3<tm1Yg>/Runx3<tm1Yg> PMID:15514019; Runx3<tm3.1Yg>/Runx3<tm3.1Yg> PMID:19233693
- Slc22a4 (solute carrier family 22 (organic cation transporter), member 4): Slc22a4<tm1Atsu>/Slc22a4<tm1Atsu> PMID:20224991
- Smtn (smoothelin): Smtn<tm1Gve>/Smtn<tm1Gve> PMID:16285958
- Socs1 (suppressor of cytokine signaling 1): Socs1<tm2Wehi>/Socs1<tm2Wehi> PMID:11606785
- Tnf (tumor necrosis factor): Tnf<tm2Gkl>/Tnf<+> PMID:18439426
- Tnfaip3 (tumor necrosis factor, alpha-induced protein 3): Tnfaip3<tm1Ama>/Tnfaip3<tm1Ama> PMID:11009421
- Tnfaip8l2 (tumor necrosis factor, alpha-induced protein 8-like 2): Tnfaip8l2<tm1Yhcn>/Tnfaip8l2<tm1Yhcn> PMID:18455983
- Trpv5 (transient receptor potential cation channel, subfamily V, member 5): Trpv5<m1Btlr>/Trpv5<m1Btlr>
- Vdr (vitamin D (1,25-dihydroxyvitamin D3) receptor): Vdr<tm1Mbd>/Vdr<tm1Mbd> PMID:16476050
- Wwtr1 (WW domain containing transcription regulator 1): Wwtr1<tm1Benj>/Wwtr1<tm1Benj> PMID:17636028; Wwtr1<tm1Benj>/Wwtr1<tm1Benj>

Further genes annotated to more specific terms (169):
Abcb1a, Adam17, Adamts18, Agr2, Ahr, Akr1b8, Anxa1, Apoa4, Aqp3, Arhgap17, Atg16l1, B3gnt6, Bpi, Btk, Btnl2, Camk2g, Cbfa2t2, Ccl28, Ccl3, Ccr1, Ccr2, Cdh17, Cebpe, Clcnka, Col3a1,
Crlf2, Cuedc2, Cyld, Dmbt1, Dnajc3, Dsg2, Efs, Entpd8, Epcam, Ereg, Ern2, Esr2, Fam3d, Fem1a, Fermt1, Ffar2, Fhip2b, Fndc4, Foxp3, Fpr2, Gatm, Gcnt3, Gfus, Gnai2, Gpa33,
Gpr15, Gpr35, Icam1, Il10ra, Il10rb, Il13, Il17a, Il17b, Il17re, Il18, Il19, Il2, Il22, Il22ra2, Il23a, Il2ra, Il2rg, Il33, Il4, Il6, Il6st, Inava, Insr, Itgb7, Jak3,
Klf5, Lgals3, Lncucc1, Lrba, Ltb, Ltbp4, Lypd8, Mbtps1, Mep1a, Mir10b, Mir139, Mir497, Mirc32, Misp, Mmp7, mpc253H, Mst1, Muc13, Muc2, Myd88, Myo1d, Nek8, Nfe2l2, Nfil3, Nfkb1,
Nfkbid, Nlrp12, Nlrp6, Nod2, Nos3, Nr5a2, Oca2, Pglyrp1, Pglyrp2, Pglyrp3, Pglyrp4, Pip, Plg, Pls1, Prkcd, Prkdc, Ptgs1, Ptgs2, Pycard, Rag2, Raph1, Rasa1, Retnlb, Rigi, Rnase4,
Rnf186, Rnf20, Rorc, Scgn, Sigirr, Sirt6, Slc12a2, Slc24a3, Slc26a4, Slc44a4, Slc5a2, Slc9a8, Smad3, Smcr8, Spdef, Spink7, St6galnac1, Tbx21, Tcf7l2, Tcra, Tcrb, Tff3, Tg, Tgfb1, Tigar,
Tktl1, Tlr2, Tlr5, Tlr9, Tmem258, Tnfaip8, Tnfaip8l1, Tnip1, Trim58, Trp53inp1, Tslp, Tvp23b, Was, Wdr41, Wipf1, Yap1, Yipf6, Zfp148, Zranb1
